positive regulation of skeletal muscle fiber differentiation
Danio rerio, Gene Ontology annotations

Any process that activates or increases the frequency, rate or extent of skeletal muscle fiber differentiation.

Identifier: GO:1902811
Synonyms: up regulation of skeletal muscle fiber differentiation; up-regulation of skeletal muscle fiber differentiation; upregulation of skeletal muscle fiber differentiation
Parent terms: is a positive regulation of myotube differentiation; is a regulation of skeletal muscle fiber differentiation; is a positive regulation of skeletal muscle cell differentiation
Regulates: positively regulates skeletal muscle fiber differentiation
Aspect: biological process
Evidence codes: ISS sequence or structural similarity

Genes annotated directly (1):
- rbm24a (RNA binding motif protein 24a): involved in, ISS
